Disease: 5 Alpha Fluorouracil Toxicity
Species: Homo sapiens
Database: Rat Genome Database disease ontology annotations
Identifier: DOID:9001629
Parent terms: is a dihydropyrimidine dehydrogenase deficiency
Evidence codes: IAGP association of genotype and phenotype

Genes annotated directly (1):
- XRCC1 (X-ray repair cross complementing 1): susceptibility, IAGP PMID:23604281
